Organism: Mus musculus
Source: MSigDB 2026.2.Mm, GO biological process

Members (40):
- Adcy8 (adenylate cyclase 8)
- Bcl2l1 (BCL2-like 1)
- Blm (Bloom syndrome, RecQ like helicase)
- Cacna1s (calcium channel, voltage-dependent, L type, alpha 1S subunit)
- Casp3 (caspase 3)
- Casp6 (caspase 6)
- Casp7 (caspase 7)
- Casq2 (calsequestrin 2)
- Ccna2 (cyclin A2)
- Comt (catechol-O-methyltransferase)
- Cpe (carboxypeptidase E)
- Crh (corticotropin releasing hormone)
- Crhbp (corticotropin releasing hormone binding protein)
- Ehmt2 (euchromatic histone lysine N-methyltransferase 2)
- Fancb (Fanconi anemia, complementation group B)
- Gstm7 (glutathione S-transferase, mu 7)
- Htr1b (5-hydroxytryptamine (serotonin) receptor 1B)
- Mdm2 (MDM2 proto-oncogene)
- Mecp2 (methyl CpG binding protein 2)
- Nedd8 (neural precursor cell expressed, developmentally down-regulated gene 8)
- Oprm1 (opioid receptor, mu 1)
- Ppp1r1b (protein phosphatase 1, regulatory inhibitor subunit 1B)
- Ppp1r9b (protein phosphatase 1, regulatory subunit 9B)
- Rad51 (RAD51 recombinase)
- Recql5 (RecQ protein-like 5)
- Ryr1 (ryanodine receptor 1, skeletal muscle)
- Ryr2 (ryanodine receptor 2, cardiac)
- Ryr3 (ryanodine receptor 3)
- Selenon (selenoprotein N)
- Slc1a1 (solute carrier family 1 (neuronal/epithelial high affinity glutamate transporter, system Xag), member 1)
- Slc1a2 (solute carrier family 1 (glial high affinity glutamate transporter), member 2)
- Slc1a3 (solute carrier family 1 (glial high affinity glutamate transporter), member 3)
- Slc8a1 (solute carrier family 8 (sodium/calcium exchanger), member 1)
- Spidr (scaffolding protein involved in DNA repair)
- Star (steroidogenic acute regulatory protein)
- Tgm2 (transglutaminase 2, C polypeptide)
- Tmem38a (transmembrane protein 38A)
- Tmem38b (transmembrane protein 38B)
- Trpa1 (transient receptor potential cation channel, subfamily A, member 1)
- Trpv1 (transient receptor potential cation channel, subfamily V, member 1)

Set: GOBP_CELLULAR_RESPONSE_TO_ALKALOID
cellular response to alkaloid
Exact source: GO:0071312
